microRNA set: CAMK2A
Species: Homo sapiens
Database: miEAA, miRTarBase mature

microRNAs (29):
- hsa-miR-1251-3p
- hsa-miR-1275
- hsa-miR-149-3p
- hsa-miR-302c-3p
- hsa-miR-3665
- hsa-miR-4447
- hsa-miR-4472
- hsa-miR-4525
- hsa-miR-4534
- hsa-miR-4665-5p
- hsa-miR-4688
- hsa-miR-4723-5p
- hsa-miR-4728-5p
- hsa-miR-4736
- hsa-miR-486-3p
- hsa-miR-5010-5p
- hsa-miR-505-5p
- hsa-miR-520f-3p
- hsa-miR-5698
- hsa-miR-625-5p
- hsa-miR-6721-5p
- hsa-miR-6743-5p
- hsa-miR-6785-5p
- hsa-miR-6825-5p
- hsa-miR-6870-5p
- hsa-miR-6883-5p
- hsa-miR-7111-5p
- hsa-miR-8082
- hsa-miR-92a-2-5p
